POU3F4 (POU class 3 homeobox 4)
Homo sapiens, ChEA3, ARCHS4 co-expression library

Content: the 300 genes whose expression follows the factor's most closely across public RNA-seq samples

Co-expressed genes (300):
TUBB2B TUBA1A POU3F2 NREP TMSB15A DPYSL5 TUBB3 FZD3 POU3F3 STMN1 SOX11 CRMP1 TAGLN3 SOX4 DCLK2 MAP2 NOVA1 AUTS2 MLLT11 SOX2 MAGED4B ZNF536 RUFY3 ST8SIA2 EN2
GSTA4 NPAS3 CDH2 NR2F1 JPT1 H3-3A FGFBP3 PHF21B FNBP1L MN1 TCF12 NCAM1 MARCKSL1 DRAXIN DPYSL4 RCN2 ATAT1 KIAA0408 STOX2 ELAVL4 FEZ1 SCHIP1 MTATP8P2 SCN3A PFN2
KIF1B EPHB2 TMSB15B TTC3 GNG2 ZC2HC1A SOX1 STMN2 VANGL2 SEPTIN3 GPC2 EBF3 NOVA2 TMEM169 PNMA1 ABI2 CNPY1 NHLH2 DYNC1I2 TSPAN11 MACROH2A2 RBFOX2 SBK1 ELAVL2 MAGED4
DLX1 ZNF532 HDAC2 MAPK10 SEMA5B CDO1 MAP6 RFX4 TRIM2 INA ID4 CXXC4 ZFHX4 PBX1 TOX3 RGMA NKAIN4 WSB1 LRRC49 PBX3 DCC TCEAL7 FIGN BASP1 HSDL1
PTN PAFAH1B3 RGMB CTNNA2 QKI GDAP1L1 DLX2 CNTFR PKIA ZNF738 GNG3 PCDH8 MYEF2 NKAIN1 CLASP2 RND2 CSRNP3 NSG2 GTF2IP1 TMEM35A CTNND2 CEP170 PCDHB2 CKB PAK5
MAP1B PIK3R3 GAP43 SLITRK1 ADGRL3 NUDT11 MAGED1 NRXN3 STMN4 BRD3 SKIDA1 NTRK2 NKAIN3 HMGCS1 TUBB2A H4C3 SRGAP3 SYT11 DACH1 MSANTD3-TMEFF1 PTPRD ARL3 DLX5 KIF21A CDK5R1
CACNG7 ARK2C SOX9 MTCL3 TUBB TRIM36 MARCKS DPYSL2 FOXA2 TMEM200C GPM6B HSP90AA1 GPR173 CELF3 CCDC184 FABP7 CBX5 ELAVL3 ABAT FOXP2 FXYD6 DPYSL3 DTX4 TRIB2 TTYH1
FOXG1 ROBO1 JAKMIP2 RUNX1T1 SOX21 SNCAIP SUMO2 DISP3 RPAIN PCBP4 SALL3 TIA1 DCLK1 SCRT2 LRRN3 PHYHIPL AFF2 GPM6A ACTL6B TMEFF1 SLC32A1 ANXA11 MORN4 SKA2 LMX1A
DCX BAZ2B CHD7 ATCAY GRIA1 FSD1L YPEL1 ZNF618 APC2 ZNF423 SRRM4 ILDR2 THSD7A CADM4 RNFT2 CHRNA7 TMSB10 MEX3A ZNF300 SP9 EPHB1 ARL4D WDR1 DNAJB5 SMIM18
FAT3 CNTN2 JAM2 MAGI1 MATCAP1 ZNF821 BRSK2 BOC WNT7A PEG10 MAP3K13 CCDC88A CRB1 FOXB1 KLHL23 ARHGAP21 ZNF554 SENP7 TERF2IP TCAF1 LRRN1 PTCH1 KLHL7 SSBP2 YWHAQ
ZNF462 LYPD1 NCAN FAM120A CSRP2 HMGCR HMGN2P4 CCDC112 KIDINS220 PJA1 MAPK8 DMRTA2 P2RX3 ARMC10 HES1 GAREM2 RPL12 EN1 MYT1L ZNF254 KIAA1549 TUBAP2 CCDC167 RND3 INSM1
EBF1 GREB1L PAK3 CDH4 PNMA2 CAST IFT81 SRSF12 ZBTB8A POU4F1 EPHA3 CELF5 BEX4 IGDCC3 SPAG9 ACVR2B ARX GPR19 TMEM47 KLHDC8A TPM3 IQGAP1 DDAH2 BEX1 SPC25
